response to lipid
Xenopus tropicalis, Gene Ontology annotations

Any process that results in a change in state or activity of a cell or an organism (in terms of movement, secretion, enzyme production, gene expression, etc.) as a result of a lipid stimulus.

Identifier: GO:0033993
Parent terms: is a response to chemical
Child terms with annotated genes: response to estradiol (7); response to lipopolysaccharide (23); response to retinoic acid (7); response to prostaglandin (2); response to sterol (2); response to steroid hormone (27); response to fatty acid (7); cellular response to lipid (64); response to bile acid (1)
Aspect: biological process
Evidence codes: IEA electronic annotation

Genes annotated directly: acts upstream of or within, IEA (5):
- esr2 (estrogen receptor 2)
- plat (plasminogen activator, tissue)
- plg (plasminogen)
- ptger4 (prostaglandin E receptor 4)
- ptgfr (prostaglandin F receptor (FP))

Further genes annotated to more specific terms (74):
abhd2, acod1, acod1la, acod1lb, anxa1, anxa1.2, anxa1.3, ar, brinp1, brinp2, brinp3, cd80, cd86, cyp19a1, esr1, ffar2, ffar3, foxo1, gper1, hhla2, il1b, insig1, insig2, jun, junb,
jund, jund.2, LOC100489320, LOC100494633, LOC100496873, LOC100498032, LOC101731191, LOC101733212, LOC101733670, LOC105946938, LOC108644815, LOC108645141, LOC116409470, nr1h4, nr3c1, nr3c2, nrip1, or51an1, or51ao1, or51ao2, otud5, pabpn1, paqr8, pck1, pck2,
pdcd1lg2, pgr, ptger2, rela, ripply3, rwdd1, shpk, sox9, src, sstr1, sstr2, sstr4, sstr5, stra8, tbx1, tesc, tnip1, tnip2, tnip3, traf6, trib1, trip4, ube3a, zfp36l2
